Schopf-Schulz-Passarge syndrome
Rattus norvegicus, Rat Genome Database disease ontology annotations

An ectodermal dysplasia characterized by multiple eyelid apocrine hidrocystomas, palmoplantar keratoderma, hypotrichosis, hypodontia and nail dystrophy that has material basis in homozygous or compound heterozygous mutation in the WNT10A gene on chromosome 2q35.

Identifier: DOID:0111647
Synonyms: eccrine tumors-ectodermal dysplasia; eccrine tumors with ectodermal dysplasia; keratosis palmoplantaris-cystic eyelids-hypodontia-hypotrichosis syndrome; keratosis palmoplantaris with cystic eyelids, hypodontia, and hypotrichosis; palmoplantar hyperkeratosis-cystic eyelids-hypodontia-hypotrichosis syndrome; palmoplantar keratoderma-cystic eyelids-hypodontia-hypotrichosis syndrome
Parent terms: is a autosomal dominant disease; is a anodontia; is a ectodermal dysplasia; is a eyelid benign neoplasm; is a palmoplantar keratosis; is a hypotrichosis
Evidence codes: ISO sequence orthology

Genes annotated directly (1):
- Wnt10a (Wnt family member 10A): ISO from CTD; ISO from OMIM; ISO from ClinVar PMID:16199547
